# TG(22:6(4Z,7Z,10Z,13Z,16Z,19Z)/18:4(6Z,9Z,12Z,15Z)/o-18:0)

Organism: Homo sapiens
Source: Harmonizome dataset HMDB Metabolites of Enzymes
Set type: metabolite
Association: protein-metabolite associations by manual literature curation
Measurement: association by literature curation

Genes (34):
- LPL (lipoprotein lipase)
- LIPG (lipase G, endothelial type)
- LIPF (lipase F, gastric type)
- SLC27A1 (solute carrier family 27 member 1)
- PNPLA4 (patatin like domain 4, phospholipase and triacylglycerol lipase)
- MGLL (monoglyceride lipase)
- LIPC (lipase C, hepatic type)
- APOA5 (apolipoprotein A5)
- CETP (cholesteryl ester transfer protein)
- APOE (apolipoprotein E)
- CPT1A (carnitine palmitoyltransferase 1A)
- CEL (carboxyl ester lipase)
- CPT2 (carnitine palmitoyltransferase 2)
- PNLIPRP2 (pancreatic lipase related protein 2 (gene/pseudogene))
- P4HB (prolyl 4-hydroxylase subunit beta)
- APOB (apolipoprotein B)
- DGAT2 (diacylglycerol O-acyltransferase 2)
- PNLIPRP1 (pancreatic lipase related protein 1)
- APOC3 (apolipoprotein C3)
- MTTP (microsomal triglyceride transfer protein)
- MOGAT1 (monoacylglycerol O-acyltransferase 1)
- PNLIP (pancreatic lipase)
- APOA1 (apolipoprotein A1)
- DGAT1 (diacylglycerol O-acyltransferase 1)
- MOGAT3 (monoacylglycerol O-acyltransferase 3)
- CES1 (carboxylesterase 1)
- PLB1 (phospholipase B1)
- PNPLA3 (patatin like domain 3, 1-acylglycerol-3-phosphate O-acyltransferase)
- LIPE (lipase E, hormone sensitive type)
- MOGAT2 (monoacylglycerol O-acyltransferase 2)
- APOA4 (apolipoprotein A4)
- CD36 (CD36 molecule (CD36 blood group))
- CPT1B (carnitine palmitoyltransferase 1B)
- LIPA (lipase A, lysosomal acid type)

Link: http://www.hmdb.ca/metabolites/HMDB55942
